Organism: Mus musculus
Source: Gene Ontology annotations
Aspect: molecular function
Evidence codes: IBA biological aspect of ancestor; IDA direct assay; IEA electronic annotation; IMP mutant phenotype; ISO sequence orthology; ISS sequence or structural similarity

Genes annotated directly (7):
- Slc17a3 (solute carrier family 17 (sodium phosphate), member 3): enables, ISS; ISO
- Clcn2 (chloride channel, voltage-sensitive 2): enables, IDA PMID:26666914; ISO; IEA
- Tmem87a (transmembrane protein 87A): enables, IMP PMID:38992057; ISO
- Gphr (golgi pH regulator): enables, ISS; IBA; ISO
- Vdac1: enables, IDA PMID:18988731; IEA; IBA; ISO; 1 more
- Vdac2: enables, IEA; IBA; ISO
- Vdac3: enables, IEA; IBA

Further genes annotated to more specific terms (10):
Ano1 Ano6 Clcn1 Clcn3 Clcn4 Clcn5 Clcn6 Clcnka Clcnkb Tmc4

GO term: voltage-gated monoatomic anion channel activity
Enables the transmembrane transfer of an anion by a voltage-gated channel. An anion is a negatively charged ion. A voltage-gated channel is a channel whose open state is dependent on the voltage across the membrane in which it is embedded.
Identifier: GO:0008308
Parent terms: is a voltage-gated monoatomic ion channel activity; is a monoatomic anion channel activity
Child terms with annotated genes: voltage-gated chloride channel activity (11)
